CXCL12-activated CXCR4 signaling pathway
Bos taurus, Gene Ontology annotations

The series of molecular signals initiated by the binding of the C-X-C chemokine CXCL12 to a C-X-C chemokine type 4 receptor (CXCR4) on the surface of a target cell, and ending with the regulation of a downstream cellular process, e.g. transcription.

Identifier: GO:0038160
Synonyms: CXCL12-activated CXCR4 signalling pathway
Parent terms: is a chemokine (C-X-C motif) ligand 12 signaling pathway; is a C-X-C chemokine receptor CXCR4 signaling pathway
Aspect: biological process
Evidence codes: IBA biological aspect of ancestor; IEA electronic annotation; ISS sequence or structural similarity

Genes annotated directly (4):
- A0A3Q1MPC7: involved in, IBA
- CXCR4 (C-X-C motif chemokine receptor 4): involved in, IEA; ISS
- ENTREP1 (endosomal transmembrane epsin interactor 1): involved in, IEA
- WBP1L (WW domain binding protein 1 like): involved in, IBA
